Structure: C2 vertebral cartilage condensation
Species: Mus musculus
Database: Alliance of Genome Resources curated wild-type expression
Identifier: EMAPA:19336
Parent terms: is a cervical vertebral cartilage condensation
Aspect: anatomical structure

Genes expressed here (9):
- Bmper (BMP-binding endothelial regulator): (TS20, immunohistochemistry) PMID:20807528
- Gata6 (GATA binding protein 6): (TS20, RNA in situ) PMID:18191120
- Hoxa4 (homeobox A4): (TS20, RNA in situ) PMID:2576648; (TS20, RNA in situ) PMID:2576400
- Hoxb3 (homeobox B3): (TS19, RNA in situ) PMID:8625838
- Hoxb4 (homeobox B4): (TS19, RNA in situ) PMID:8625838; (TS20, RNA in situ) PMID:2576400
- Hoxb5 (homeobox B5): (TS19, RNA in situ) PMID:8625838
- Hoxd4 (homeobox D4): (TS20, RNA in situ) PMID:2898782; (TS20, RNA in situ) PMID:2576400; 1 more
- Pax1 (paired box 1): (TS20, RNA in situ) PMID:8625838
- Scube2 (signal peptide, CUB domain, EGF-like 2): (TS20, RNA in situ) PMID:21822616
